# muscle layer of dorsal pelvic urethra of female

Organism: Mus musculus
Source: Alliance of Genome Resources curated wild-type expression
Aspect: anatomical structure

The muscle layer of dorsal pelvic urethra of female (TS:23-TS:27). The thicker layer of smooth muscle towards the outside of the pelvic urethra. Subdivided into dorsal/ventral (to TS:27).

Genes expressed here (43):
- Acta2 (actin alpha 2, smooth muscle, aorta): (TS25, RNA in situ) PMID:21905163; (TS25, RNA in situ)
- Actg2 (actin, gamma 2, smooth muscle, enteric): (TS25, RNA in situ) PMID:21905163; (TS25, RNA in situ)
- Adgre1 (adhesion G protein-coupled receptor E1): (TS25, RNA in situ); (TS25, RNA in situ) PMID:21905163
- Amhr2 (anti-Mullerian hormone type 2 receptor): (TS25, RNA in situ); (TS25, RNA in situ) PMID:21905163
- Bmi1 (Bmi1 proto-oncogene, polycomb ring finger): (TS25, RNA in situ) PMID:21905163; (TS25, RNA in situ)
- Cd24a (CD24a antigen): (TS25, RNA in situ); (TS25, RNA in situ) PMID:21905163
- Cd44 (CD44 antigen): (TS25, RNA in situ)
- Ddr2 (discoidin domain receptor family, member 2): (TS25, RNA in situ) PMID:21905163; (TS25, RNA in situ)
- Dnmt1 (DNA methyltransferase 1): (TS24, RNA in situ); (TS23, RNA in situ)
- Dnmt3a (DNA methyltransferase 3A): (TS25, RNA in situ); (TS25, RNA in situ) PMID:21905163; 2 more
- Dnmt3b (DNA methyltransferase 3B): (TS23, RNA in situ); (TS24, RNA in situ)
- Ebf3 (early B cell factor 3): (TS25, RNA in situ) PMID:21905163; (TS25, RNA in situ)
- Etv1 (ets variant 1): (TS25, RNA in situ); (TS25, RNA in situ) PMID:21905163
- Fgf9 (fibroblast growth factor 9): (TS25, RNA in situ) PMID:21905163; (TS25, RNA in situ)
- Ilf3 (interleukin enhancer binding factor 3): (TS25, RNA in situ) PMID:21905163; (TS25, RNA in situ)
- Itga4 (integrin alpha 4): (TS25, RNA in situ)
- Kdm1a (lysine (K)-specific demethylase 1A): (TS23, RNA in situ); (TS25, RNA in situ); 2 more
- Kit (Kit proto-oncogene receptor tyrosine kinase): (TS25, RNA in situ); (TS25, RNA in situ) PMID:21905163
- Kremen1 (kringle containing transmembrane protein 1): (TS25, RNA in situ) PMID:21905163; (TS25, RNA in situ)
- Krt20 (keratin 20): (TS25, RNA in situ) PMID:21905163; (TS25, RNA in situ)
- Lef1 (lymphoid enhancer binding factor 1): (TS25, RNA in situ) PMID:21905163
- Lrp5 (low density lipoprotein receptor-related protein 5): (TS25, RNA in situ); (TS25, RNA in situ) PMID:21905163
- Lrp6 (low density lipoprotein receptor-related protein 6): (TS25, RNA in situ) PMID:21905163
- Mbd2 (methyl-CpG binding domain protein 2): (TS25, RNA in situ)
- Mif (macrophage migration inhibitory factor (glycosylation-inhibiting factor)): (TS25, RNA in situ); (TS25, RNA in situ) PMID:21905163
- Pelo (pelota mRNA surveillance and ribosome rescue factor): (TS25, RNA in situ); (TS25, RNA in situ) PMID:21905163
- Ptk2 (PTK2 protein tyrosine kinase 2): (TS25, RNA in situ) PMID:21905163; (TS25, RNA in situ)
- Rac1 (Rac family small GTPase 1): (TS25, RNA in situ); (TS25, RNA in situ) PMID:21905163
- Rnf187 (ring finger protein 187): (TS25, RNA in situ) PMID:21905163; (TS25, RNA in situ)
- Ror1 (receptor tyrosine kinase-like orphan receptor 1): (TS25, RNA in situ) PMID:21905163; (TS25, RNA in situ)
- Ror2 (receptor tyrosine kinase-like orphan receptor 2): (TS25, RNA in situ) PMID:21905163; (TS25, RNA in situ)
- Rspo2 (R-spondin 2): (TS25, RNA in situ)
- Rspo3 (R-spondin 3): (TS25, RNA in situ)
- Rspo4 (R-spondin 4): (TS25, RNA in situ)
- Sox10 (SRY (sex determining region Y)-box 10): (TS25, RNA in situ); (TS25, RNA in situ) PMID:21905163
- Usf1 (upstream transcription factor 1): (TS23, RNA in situ)
- Wdr77 (WD repeat domain 77): (TS25, RNA in situ); (TS25, RNA in situ) PMID:21905163
- Wnt1 (WNT family member 1): (TS25, RNA in situ)
- Wnt11 (WNT family member 11): (TS25, RNA in situ)
- Wnt2 (WNT family member 2): (TS25, RNA in situ)
- Wnt2b (wingless-type MMTV integration siteWNT): (TS25, RNA in situ)
- Wnt9a (WNT family member 9A): (TS25, RNA in situ)
- Zeb2 (zinc finger E-box binding homeobox 2): (TS25, RNA in situ)

Identifier: EMAPA:31560
Parent terms: part of muscle layer of pelvic urethra of female
